TG(16:1(9Z)/18:3(9Z,12Z,15Z)/22:4(7Z,10Z,13Z,16Z))
Homo sapiens, Harmonizome dataset HMDB Metabolites of Enzymes

Link: http://www.hmdb.ca/metabolites/HMDB48932
Set type: metabolite
Association: protein-metabolite associations by manual literature curation
Measurement: association by literature curation

Genes (34):
- MGLL (monoglyceride lipase)
- DGAT2 (diacylglycerol O-acyltransferase 2)
- PNLIPRP1 (pancreatic lipase related protein 1)
- P4HB (prolyl 4-hydroxylase subunit beta)
- PNPLA4 (patatin like domain 4, phospholipase and triacylglycerol lipase)
- APOC3 (apolipoprotein C3)
- APOE (apolipoprotein E)
- MOGAT1 (monoacylglycerol O-acyltransferase 1)
- MOGAT2 (monoacylglycerol O-acyltransferase 2)
- CETP (cholesteryl ester transfer protein)
- LIPE (lipase E, hormone sensitive type)
- PNLIP (pancreatic lipase)
- LIPF (lipase F, gastric type)
- CD36 (CD36 molecule (CD36 blood group))
- APOB (apolipoprotein B)
- PLB1 (phospholipase B1)
- APOA1 (apolipoprotein A1)
- APOA4 (apolipoprotein A4)
- CPT1B (carnitine palmitoyltransferase 1B)
- APOA5 (apolipoprotein A5)
- MOGAT3 (monoacylglycerol O-acyltransferase 3)
- CPT1A (carnitine palmitoyltransferase 1A)
- CEL (carboxyl ester lipase)
- DGAT1 (diacylglycerol O-acyltransferase 1)
- LPL (lipoprotein lipase)
- LIPC (lipase C, hepatic type)
- MTTP (microsomal triglyceride transfer protein)
- PNLIPRP2 (pancreatic lipase related protein 2 (gene/pseudogene))
- CPT2 (carnitine palmitoyltransferase 2)
- PNPLA3 (patatin like domain 3, 1-acylglycerol-3-phosphate O-acyltransferase)
- LIPA (lipase A, lysosomal acid type)
- LIPG (lipase G, endothelial type)
- SLC27A1 (solute carrier family 27 member 1)
- CES1 (carboxylesterase 1)
